Organism: Homo sapiens
Source: DisGeNET, all sources
Class: Organism Function

Score 0.1 to 0.3 (131):
- ACVR1B (activin A receptor type 1B)
- CDH13 (cadherin 13)
- CHRNA3 (cholinergic receptor nicotinic alpha 3 subunit)
- CHRNA5 (cholinergic receptor nicotinic alpha 5 subunit)
- CHRNB4 (cholinergic receptor nicotinic beta 4 subunit)
- CLNS1A (chloride nucleotide-sensitive channel 1A)
- CRK (CRK proto-oncogene, adaptor protein)
- CYP2A6 (cytochrome P450 family 2 subfamily A member 6)
- DBH (dopamine beta-hydroxylase)
- DLG2 (discs large MAGUK scaffold protein 2)
- ESRRG (estrogen related receptor gamma)
- FGF12 (fibroblast growth factor 12)
- GNAS (GNAS complex locus)
- CFH (complement factor H)
- NRG1 (neuregulin 1)
- IREB2 (iron responsive element binding protein 2)
- ITGA7 (integrin subunit alpha 7)
- KCNC2 (potassium voltage-gated channel subfamily C member 2)
- LFNG (LFNG O-fucosylpeptide 3-beta-N-acetylglucosaminyltransferase)
- LPO (lactoperoxidase)
- MMP3 (matrix metallopeptidase 3)
- MMP12 (matrix metallopeptidase 12)
- TRIM37 (tripartite motif containing 37)
- MYL3 (myosin light chain 3)
- PAK1 (p21 (RAC1) activated kinase 1)
- PRKN (parkin RBR E3 ubiquitin protein ligase)
- SERPINA1 (serpin family A member 1)
- PKHD1 (PKHD1 ciliary IPT domain containing fibrocystin/polyductin)
- PLAGL1 (PLAG1 like zinc finger 1)
- PRKCB (protein kinase C beta)
- PSMA4 (proteasome 20S subunit alpha 4)
- PTPRD (protein tyrosine phosphatase receptor type D)
- RNPEP (arginyl aminopeptidase)
- TRA2B (transformer 2 beta homolog)
- SP100 (SP100 nuclear body protein)
- SPINK2 (serine peptidase inhibitor Kazal type 2)
- TGFB2 (transforming growth factor beta 2)
- RUVBL1 (RuvB like AAA ATPase 1)
- KALRN (kalirin RhoGEF kinase)
- MAGI1 (membrane associated guanylate kinase, WW and PDZ domain containing 1)
- NRXN1 (neurexin 1)
- TBX4 (T-box transcription factor 4)
- RIPOR2 (RHO family interacting cell polarization regulator 2)
- FAM13A (family with sequence similarity 13 member A)
- HYOU1 (hypoxia up-regulated 1)
- ZPBP (zona pellucida binding protein)
- INSL6 (insulin like 6)
- ADAMTS7 (ADAM metallopeptidase with thrombospondin type 1 motif 7)
- PXMP4 (peroxisomal membrane protein 4)
- PPM1E (protein phosphatase, Mg2+/Mn2+ dependent 1E)
- FBXL7 (F-box and leucine rich repeat protein 7)
- COBL (cordon-bleu WH2 repeat protein)
- GRIP1 (glutamate receptor interacting protein 1)
- KCTD2 (potassium channel tetramerization domain containing 2)
- NNT (nicotinamide nucleotide transhydrogenase)
- MGAT4C (MGAT4 family member C)
- ERC2 (ELKS/RAB6-interacting/CAST family member 2)
- RBMS3 (RNA binding motif single stranded interacting protein 3)
- PNPLA8 (patatin like domain 8, phospholipase A2)
- SERPINA10 (serpin family A member 10)
- WWOX (WW domain containing oxidoreductase)
- GNG2 (G protein subunit gamma 2)
- BNC2 (basonuclin zinc finger protein 2)
- MKS1 (MKS transition zone complex subunit 1)
- ULK4 (unc-51 like kinase 4)
- MOCOS (molybdenum cofactor sulfurase)
- CCL28 (C-C motif chemokine ligand 28)
- CLDND1 (claudin domain containing 1)
- CELF4 (CUGBP Elav-like family member 4)
- TENM2 (teneurin transmembrane protein 2)
- LRRC4C (leucine rich repeat containing 4C)
- PPP4R4 (protein phosphatase 4 regulatory subunit 4)
- AFAP1 (actin filament associated protein 1)
- EEFSEC (eukaryotic elongation factor, selenocysteine-tRNA specific)
- CLSTN2 (calsyntenin 2)
- SPAG16 (sperm associated antigen 16)
- MCPH1 (microcephalin 1)
- NPEPL1 (aminopeptidase like 1)
- DOCK5 (dedicator of cytokinesis 5)
- SEMA6D (semaphorin 6D)
- ADGRA1 (adhesion G protein-coupled receptor A1)
- AIFM2 (AIF family member 2, ferroptosis suppressor)
- TOX2 (TOX high mobility group box family member 2)
- CFAP300 (cilia and flagella associated protein 300)
- BTBD9 (BTB domain containing 9)
- KLHL32 (kelch like family member 32)
- PARD3B (par-3 family cell polarity regulator beta)
- ANO4 (anoctamin 4)
- HYKK (hydroxylysine kinase)
- ZPLD1 (zona pellucida like domain containing 1)
- LYSMD4 (LysM domain containing 4)
- SLC35F3 (solute carrier family 35 member F3)
- PPM1L (protein phosphatase, Mg2+/Mn2+ dependent 1L)
- CNTN4 (contactin 4)
- LINC01085 (long independently transcribed non-coding RNA 1085)
- MDGA2 (MAM domain containing glycosylphosphatidylinositol anchor 2)
- GALNTL5 (polypeptide N-acetylgalactosaminyltransferase like 5)
- CADM2 (cell adhesion molecule 2)
- MMS22L (MMS22 like, DNA repair protein)
- MSRB3 (methionine sulfoxide reductase B3)
- NIFK-AS1 (NIFK antisense RNA 1)
- OFCC1 (orofacial cleft 1 candidate 1 (pseudogene))
- KSR2 (kinase suppressor of ras 2)
- STPG2 (sperm tail PG-rich repeat containing 2)
- KIAA0825 (KIAA0825)
- TAFA2 (TAFA chemokine like family member 2)
- MIGA1 (mitoguardin 1)
- MAST4 (microtubule associated serine/threonine kinase family member 4)
- SERPINA2 (serpin family A member 2 (gene/pseudogene))
- MIR100HG (mir-100-let-7a-2-mir-125b-1 cluster host gene)
- LINC02869 (long independently transcribed non-coding RNA 2869)
- LINC01625 (long independently transcribed non-coding RNA 1625)
- PRAMENP (PRAME N-terminal like, pseudogene)
- IQCJ (IQ motif containing J)
- AMD1P3 (adenosylmethionine decarboxylase 1 pseudogene 3)
- GNPATP (glyceronephosphate O-acyltransferase pseudogene)
- MSC-AS1 (MSC antisense RNA 1)
- PRSS46P (serine protease 46, pseudogene)
- WTAPP1 (WTAP pseudogene 1)
- IQCJ-SCHIP1 (IQCJ-SCHIP1 readthrough)
- LINC01095 (long independently transcribed non-coding RNA 1095)
- PROX1-AS1 (PROX1 antisense RNA 1)
- MCPH1-AS1 (MCPH1 antisense RNA 1)
- STX16-NPEPL1 (STX16-NPEPL1 readthrough (NMD candidate))
- NNT-AS1 (NNT antisense RNA 1)
- PIEZO1P2 (piezo type mechanosensitive ion channel component 1 pseudogene 2)
- CASC9 (cancer susceptibility 9)
- LINC01804 (long independently transcribed non-coding RNA 1804)
- LINC02240 (long independently transcribed non-coding RNA 2240)
- LINC02128 (long independently transcribed non-coding RNA 2128)
- LINC02625 (long independently transcribed non-coding RNA 2625)

Disease: response to bronchodilator
UMLS: C3548479
